# lipopolysaccharide-mediated signaling pathway

Organism: Xenopus tropicalis
Source: Gene Ontology annotations
Aspect: biological process
Evidence codes: IBA biological aspect of ancestor

The series of molecular signals initiated by the binding of a lipopolysaccharide (LPS) to a receptor on the surface of a target cell, and ending with the regulation of a downstream cellular process, e.g. transcription. Lipopolysaccharides are major components of the outer membrane of Gram-negative bacteria, making them prime targets for recognition by the immune system.

Genes annotated directly (1):
- traf6 (TNF receptor associated factor 6): involved in, IBA

Identifier: GO:0031663
Synonyms: lipopolysaccharide-mediated signalling pathway; LPS-mediated signaling pathway
Parent terms: is a cell surface receptor signaling pathway; part of cellular response to lipopolysaccharide
